Organism: Homo sapiens
Source: Harmonizome dataset DisGeNET Gene-Disease Associations
Set type: disease
Association: gene-disease associations curated from genetic association studies
Measurement: genetic association by data aggregation from genome-wide association and other genetic association studies

Genes (34):
- APC (APC regulator of Wnt signaling pathway)
- AQP4 (aquaporin 4)
- BRAF (B-Raf proto-oncogene, serine/threonine kinase)
- CALCA (calcitonin related polypeptide alpha)
- CD38 (CD38 molecule)
- CSF2 (colony stimulating factor 2)
- CTNNB1 (catenin beta 1)
- DPYSL5 (dihydropyrimidinase like 5)
- ENO2 (enolase 2)
- FAM111A (FAM111 trypsin like peptidase A)
- GFAP (glial fibrillary acidic protein)
- GH1 (growth hormone 1)
- IDS (iduronate 2-sulfatase)
- IL11RA (interleukin 11 receptor subunit alpha)
- LAMC2 (laminin subunit gamma 2)
- MMP14 (matrix metallopeptidase 14)
- MMP2 (matrix metallopeptidase 2)
- MOG (myelin oligodendrocyte glycoprotein)
- MTRR (5-methyltetrahydrofolate-homocysteine methyltransferase reductase)
- NBN (nibrin)
- NF2 (NF2, moesin-ezrin-radixin like (MERLIN) tumor suppressor)
- PDGFB (platelet derived growth factor subunit B)
- PLXNA2 (plexin A2)
- PTPN11 (protein tyrosine phosphatase non-receptor type 11)
- S100A12 (S100 calcium binding protein A12)
- SHMT1 (serine hydroxymethyltransferase 1)
- SMARCB1 (SWI/SNF related BAF chromatin remodeling complex subunit B1)
- SOST (sclerostin)
- STAT3 (signal transducer and activator of transcription 3)
- SUFU (SUFU negative regulator of hedgehog signaling)
- TERT (telomerase reverse transcriptase)
- TP53 (tumor protein p53)
- VEGFA (vascular endothelial growth factor A)
- ZIC1 (Zic family zinc finger 1)

Set: Papilledema
Link: https://www.disgenet.org/browser/0/1/0/C0030353
